carbohydrate phosphatase activity
Xenopus laevis, Gene Ontology annotations

Catalysis of the reaction: carbohydrate phosphate + H2O = carbohydrate + phosphate.

Identifier: GO:0019203
Parent terms: is a phosphatase activity
Child terms with annotated genes: sugar-phosphatase activity (12)
Aspect: molecular function
Evidence codes: IEA electronic annotation

Genes annotated directly (1):
- epm2a.L (epilepsy, progressive myoclonus type 2A, Lafora disease (laforin) L homeolog): enables, IEA

Further genes annotated to more specific terms (12):
fbp1.L fbp1.S fbp2.L g6pc1.2.L g6pc1.2.S g6pc1.3.L g6pc1.3.S g6pc1.L g6pc1.S g6pc3.L pfkfb2.L tigar.S
